Zbtb7b (zinc finger and BTB domain containing 7B)
Mus musculus, TransmiR v3, ChIP-seq

Level 1: binding at a predicted promoter (1):
mmu-mir-101c
